# TSHZ2 (teashirt zinc finger homeobox 2)

Organism: Homo sapiens
Source: ChEA3 tissue library, innate immunity
Content: genes co-expressed with the factor in samples of this tissue

Co-expressed genes (300):
RPGRIP1L, TMEM67, TTPAL, CNKSR2, SVOP, FAM227A, PCDHA4, INTU, SCAI, RAPGEF4, DISP2, PLEKHA6, RBMS3, ZNF793, GJC1, NCAM1, ZNF471, ZNF677, LLNLF-187D8.1, TRMT9B, CCDC90B, CPT1C, PROX1, ACVR2B, RNFT2,
ARHGEF12, CCDC40, RILPL1, SLC29A4, TLCD2, C3orf70, CACNA1A, ZNF605, EFNA5, AS3MT, RUFY2, ZBTB8A, XKR4, GOLM2, ATP10B, PLEKHH2, DPPA4, CCDC180, MSI1, TMTC3, PLCE1, TACC2, SPIRE2, SYT5, GABBR2,
SLC4A8, DNAL1, SYT14, NME7, TNRC6B, ZNF397, DNAJC18, IFT22, INPP5F, PAAF1, MBD5, ODF2L, GABRG3, RIC3, AMER3, KCNJ6, NXPE3, MORN3, ZBTB37, LSAMP, FGF12, CSTPP1, CRB1, ZNF568, DNMT3A,
TMEM68, ZNF347, CXCL14, CA14, RNF150, GHR, ZNF470, BMPR1B, RIMS2, PTGR2, HUNK, ZNF667, CHRNA7, NPHP1, EML6, ZFP14, FILIP1, CELF4, ATP8A2, HECW1, KLHL7, CSMD1, C17orf75, LARGE1, RYR3,
KPNA5, CSPG4P12, GPR173, PTPN14, GPRASP3, GAD2, CSMD3, PPIL6, KIF3B, EFHC1, ARHGEF10, COL19A1, FTO, PATJ, SRRM4, YIPF4, SLC7A14, SSBP2, MANSC1, SAMD5, METTL2A, GRM2, PAIP2B, TTC19, ZC3H8,
ACTR3B, BMPR1A, ZNF37BP, IFT81, CFAP54, ALDH7A1, GPALPP1, ZNF462, ORC4, MCF2L2, CALN1, ZNF320, RBM20, ZNF527, CDH8, VSNL1, ZNF395, VAMP2, MAST4, ZSCAN30, ZBTB8B, SYNE2, CEP126, CHST6, DAAM1,
ZNF891, NRN1, PRKN, SYTL2, SYT16, GARNL3, DNASE1, WDR31, FANK1, ELAPOR1, PSIP1, FBXL2, MAGI2, RPAIN, NCALD, TTLL7, CMBL, ZNF8, FGF13, IFT38, LIPG, SREK1, SGSM1, ICA1L, TMEM45A,
ASB3, LRRC49, MACROD2, LIX1, ZNF445, SLC35A3, LGI1, B3GALT1, GTF2IRD2, ZNF154, LRIG2, DMD, B3GALT5, SLITRK5, SANBR, BRWD1, FAM169A, PLCXD3, DNAH7, TBC1D8B, PACRGL, CNKSR3, ZDHHC15, SYNE1, ZC3H6,
ZNF678, GTF2IRD2B, RPS6KA5, ABCA8, RNF157, RFTN2, KCNN3, CFAP263, DOCK7, RNF215, PRKAR2A, C12orf76, NEGR1, DPF1, DNAH14, WDR17, RP11-111M22.2, KAT6A, PAWR, VLDLR, GABRB3, SCUBE2, AP3B2, IGSF9, RNF152,
PCDH15, CSMD2, HACE1, GNG4, TBC1D32, GPC2, NAV3, NFIB, PLA2G12A, CRYZL1, ARL10, TCEANC2, FSIP2, SOX6, RP11-722G7.1, GABRA2, ASTN2, ZNF738, SLC71A3P, CAV2, ZFP30, ZNF529, OPHN1, ZNF785, ZNF714,
USP49, LUZP2, PGM5P2, TMEM106B, CCDC30, RIC8B, CEP97, CHGB, ALDH6A1, PYGO1, PRDM16, CNTNAP3B, TFDP2, CDH6, PIAS2, CDKL5, C1QTNF6, GPR137C, ZNF829, CACNA1B, KIF27, SHROOM4, ASAP3, TBC1D24, DYNC2LI1,
SUN1, MIGA1, MPPED2, OSBPL6, HSPA4L, SLC37A3, CDH12, FUT9, DYNC2I1, LCLAT1, ZNF99, ADCY2, WNK3, PCYT1B, PRKAA2, TLCD5, RGMA, CACNG8, FAXC, TMEM182, PLA2R1, GAN, TTLL5, PCNX4, SLC35G5
